Organism: Mus musculus
Source: Gene Ontology annotations
Aspect: biological process
Evidence codes: IBA biological aspect of ancestor; IDA direct assay; IEA electronic annotation; IMP mutant phenotype; ISO sequence orthology; ISS sequence or structural similarity

Genes annotated directly (10):
- Adam10 (a disintegrin and metallopeptidase domain 10): involved in, IMP PMID:30463011; IEA; ISO
- Afdn (afadin, adherens junction formation factor): involved in, IMP PMID:30463011; ISO
- Ano6 (anoctamin 6): involved in, IEA; ISO
- Atp1a3 (ATPase, Na+/K+ transporting, alpha 3 polypeptide): acts upstream of or within, IMP PMID:23527305
- Bad (BCL2-associated agonist of cell death): involved in, ISS; ISO; IEA
- Gsdmd (gasdermin D): involved in, IDA PMID:27383986
- P2rx7 (purinergic receptor P2X, ligand-gated ion channel, 7): acts upstream of or within, IMP (occurs in T cell; occurs in spleen) PMID:12370338; IMP (occurs in T cell) PMID:15937334; IMP (occurs in osteoblast) PMID:16269410 | involved in, ISO; IEA
- Pdzd11 (PDZ domain containing 11): involved in, IMP PMID:30463011; IBA; IEA; ISO
- Plekha7 (pleckstrin homology domain containing A7): involved in, IMP PMID:30463011; IBA; IEA; ISO
- Tspan33 (tetraspanin 33): involved in, IMP PMID:30463011; IEA; ISO

Further genes annotated to more specific terms (10):
- Nup107 (nucleoporin 107)
- Ahctf1 (AT hook containing transcription factor 1)
- Fxr1 (FMR1 autosomal homolog 1)
- Nup98 (nucleoporin 98)
- Tmem170 (transmembrane protein 170)
- Rtn4 (reticulon 4)
- Nup93 (nucleoporin 93)
- Ndc1 (NDC1 transmembrane nucleoporin)
- Nup205 (nucleoporin 205)
- Nup153 (nucleoporin 153)

GO term: pore complex assembly
The aggregation, arrangement and bonding together of a set of components to form a pore complex. A pore complex is a small opening in a membrane that allows the passage of liquids and/or gases.
Identifier: GO:0046931
Synonyms: pore biosynthesis; pore formation
Parent terms: is a protein-containing complex assembly
Child terms with annotated genes: nuclear pore complex assembly (10)
